# Dent disease type 1

Organism: Homo sapiens
Source: Orphanet rare diseases and associated genes

A rare X-linked monogenic renal tubular disease, characterized by manifestations of complex proximal tubule dysfunction with low-molecular-weight (LMW) proteinuria, hypercalciuria, nephrolithiasis, nephrocalcinosis, and progressive renal failure. Extra-renal involvement is absent.

Associated genes (1):
- CLCN5 (Cl-/H+ antiporter 5): disease-causing germline mutation(s) (loss of function), PMID:22876375 PMID:21305656 PMID:18540256

Identifier: ORPHA:93622
Parent terms: is a Dent disease
